Organism: Homo sapiens
Source: miEAA, miRTarBase mature

microRNAs (25):
hsa-let-7e-5p hsa-miR-19a-3p hsa-miR-19b-3p hsa-miR-2054 hsa-miR-214-5p hsa-miR-24-3p hsa-miR-3178 hsa-miR-3202 hsa-miR-383-3p hsa-miR-4284 hsa-miR-4493 hsa-miR-449b-3p hsa-miR-4533 hsa-miR-4733-3p hsa-miR-4753-5p hsa-miR-4767 hsa-miR-518a-5p hsa-miR-527 hsa-miR-6079 hsa-miR-6499-5p hsa-miR-6514-3p hsa-miR-6811-3p hsa-miR-6847-3p hsa-miR-764 hsa-miR-7977

microRNA set: NICN1
